BW A4C
Homo sapiens, Probes & Drugs

Targets (5):
- ALOX5 (arachidonate 5-lipoxygenase): biochemical pActivity 6.85; cellular pActivity 7.0
- RORC (RAR related orphan receptor C): biochemical pActivity 4.75
- PTGS2 (prostaglandin-endoperoxide synthase 2): biochemical pActivity 5.5
- PTGS1 (prostaglandin-endoperoxide synthase 1): biochemical pActivity 5.5
- ALOX5AP (arachidonate 5-lipoxygenase activating protein): biochemical pActivity 6.96
